# negative regulation of translational initiation in response to stress

Organism: Drosophila melanogaster
Source: Gene Ontology annotations
Aspect: biological process
Evidence codes: IBA biological aspect of ancestor

Any process that stops, prevents or reduces the rate of translation initiation as a result of a stimulus indicating the organism is under stress.

Genes annotated directly (1):
- Gcn2 (Gcn2): involved in, IBA

Identifier: GO:0032057
Synonyms: down regulation of translation initiation in response to stress; down-regulation of translation initiation in response to stress; downregulation of translation initiation in response to stress
Parent terms: is a negative regulation of translational initiation; part of response to stress
